25-Hydroxyvitamin D 2
Homo sapiens, Enrichr library PhenGenI Association 2021

Set type: genes mapped to variants associated with a trait
Resource: https://www.ncbi.nlm.nih.gov/gap/phegeni

Genes (52):
HNRNPA1P57, LINC00290, ZNF653, RPL18P8, SLC8A1, CLSTN2-AS1, MIR1262, RPLP0P9, DOCK1, GC, TRIM42, SLC25A21, RPH3AL, KRT72, PDGFD, LYPD6B, FTO, TERF2, LYRM9, REG3A, TNFRSF10D, NDN, TBC1D1, FRMD5, CCDC141,
CTNNA2, PES1P1, TNFRSF10C, DOK5, LOC90768, RPS2P27, CREB1, MIR1302-4, C10orf90, RPL7AP56, PRIM2, LINC01214, LOC101929241, KAZN, CYB5B, LINC01947, PWRN2, TSC22D2, MINAR1, LOC400655, KRT74, TRC-GCA5-1, SLC35C1, NLK, LARGE1,
TTN, RPS7P4
